Caenorhabditis briggsae: curated Gene Ontology annotations (part 2 of 2)
Source: UniProt-GOA
Evidence codes: IDA direct assay; IGI genetic interaction; IMP mutant phenotype; IPI physical interaction; ISS sequence or structural similarity; ND no data; TAS traceable author statement

mRNA processing (biological process, GO:0006397)
- CBG20907: involved in, ISS
- CBG20906: involved in, ISS

maintenance of mitotic sister chromatid cohesion (biological process, GO:0034088)
- mau-2 (MAU2 chromatid cohesion factor homolog): involved in, ISS
- pqn-85 (Nipped-B protein): involved in, ISS

male somatic sex determination (biological process, GO:0019102)
- fem-3: involved in, IMP PMID:12477393

maturation of LSU-rRNA from tricistronic rRNA transcript (SSU-rRNA, 5.8S rRNA, LSU-rRNA) (biological process, GO:0000463)
- wdr-12 (Ribosome biogenesis protein WDR12 homolog): involved in, ISS

meiotic chromosome segregation (biological process, GO:0045132)
- cep-1: involved in, ISS

mesendoderm development (biological process, GO:0048382)
- sdz-1.2 (Skn-1 dependent zygotic transcript 1 protein): involved in, ISS

methylglyoxal metabolic process (biological process, GO:0009438)
- glod-4: involved in, ISS

mitochondrial outer membrane permeabilization (biological process, GO:0097345)
- miro-1: involved in, ISS

mitochondrial translation (biological process, GO:0032543)
- mrps-7: involved in, ISS
- mrps-24: involved in, ISS

mitochondrial translational elongation (biological process, GO:0070125)
- gfm-1: involved in, ISS

mitochondrion transport along microtubule (biological process, GO:0047497)
- miro-1: involved in, ISS

mitotic cytokinesis (biological process, GO:0000281)
- cpg-2.2: involved in, ISS
- cpg-1: involved in, ISS

mitotic intra-S DNA damage checkpoint signaling (biological process, GO:0031573)
- tipn-1: involved in, ISS

mitotic metaphase chromosome alignment (biological process, GO:0007080)
- ska-1: involved in, ISS

mitotic spindle assembly checkpoint signaling (biological process, GO:0007094)
- zwl-1 (Protein zwilch homolog): involved in, ISS

multicellular organismal reproductive process (biological process, GO:0048609)
- eat-2: involved in, ISS

muscle cell development (biological process, GO:0055001)
- cst-1: involved in, ISS

muscle contraction (biological process, GO:0006936)
- unc-58: involved in, ISS

myofibril assembly (biological process, GO:0030239)
- unc-98: involved in, ISS

negative regulation of DNA-templated transcription (biological process, GO:0045892)
- jmjc-1: involved in, ISS
- pop-1: involved in, ISS

negative regulation of Wnt signaling pathway (biological process, GO:0030178)
- axl-1: involved in, ISS
- apr-1: involved in, ISS

negative regulation of apoptotic process (biological process, GO:0043066)
- vps-41 (Vacuolar protein sorting-associated protein 41 homolog): involved in, ISS
- ced-4: involved in, ISS

negative regulation of branching morphogenesis of a nerve (biological process, GO:2000173)
- egl-20 (Protein CBR-EGL-20): involved in, IMP PMID:16516839

negative regulation of canonical Wnt signaling pathway (biological process, GO:0090090)
- gsk-3: involved in, ISS

negative regulation of mitochondrial fusion (biological process, GO:0010637)
- CBG28141 (Mitochondrial fission process protein 1): involved in, ISS

negative regulation of mitotic spindle assembly checkpoint signaling (biological process, GO:0140499)
- knl-1: involved in, ISS

negative regulation of striated muscle contraction (biological process, GO:0045988)
- flp-16 (FMRFamide-like neuropeptides 16): involved in, ISS

nematode larval development (biological process, GO:0002119)
- mep-1: involved in, ISS
- wee-1.3: involved in, ISS

nematode male tail tip morphogenesis (biological process, GO:0045138)
- lin-41: involved in, ISS

nematode pharyngeal pumping (biological process, GO:0043050)
- eat-2: involved in, ISS
- unc-36: involved in, ISS

neuromuscular synaptic transmission (biological process, GO:0007274)
- eat-2: involved in, ISS

neurotransmitter secretion (biological process, GO:0007269)
- unc-64: involved in, ISS

nuclear envelope organization (biological process, GO:0006998)
- cnep-1: involved in, ISS

nuclear-transcribed mRNA catabolic process, nonsense-mediated decay (biological process, GO:0000184)
- smg-9 (Nonsense-mediated mRNA decay factor SMG9): involved in, ISS
- smg-8 (Nonsense-mediated mRNA decay factor SMG8): involved in, ISS

nucleus organization (biological process, GO:0006997)
- mel-28 (Protein CBR-MEL-28): involved in, IMP PMID:16950114

oogenesis (biological process, GO:0048477)
- wee-1.3: involved in, ISS

ovulation (biological process, GO:0030728)
- vha-11: involved in, ISS

parturition (biological process, GO:0007567)
- vab-15: involved in, ISS
- unc-58: involved in, ISS

peptidyl-lysine hydroxylation to 5-hydroxy-L-lysine (biological process, GO:0018395)
- psr-1: involved in, ISS

phagocytosis (biological process, GO:0006909)
- ctns-1 (Cystinosin homolog): involved in, ISS

phagocytosis, engulfment (biological process, GO:0006911)
- ced-12: involved in, ISS

phagolysosome assembly (biological process, GO:0001845)
- ced-1: involved in, ISS

positive regulation of GTPase activity (biological process, GO:0043547)
- rrc-1: involved in, ISS

positive regulation of Wnt protein secretion (biological process, GO:0061357)
- mig-14 (Protein CBR-MIG-14): involved in, ISS (part of positive regulation of Wnt signaling pathway) PMID:16678096

positive regulation of Wnt signaling pathway (biological process, GO:0030177)
- mig-14: involved in, ISS PMID:16678096

positive regulation of apoptotic process (biological process, GO:0043065)
- ced-4: involved in, ISS

positive regulation of cell motility (biological process, GO:2000147)
- CBG09753 (Cilia- and flagella-associated protein 20): involved in, ISS

positive regulation of cell population proliferation (biological process, GO:0008284)
- tipn-1: involved in, ISS

positive regulation of division septum assembly (biological process, GO:0010973)
- npp-20 (Protein SEC13 homolog): involved in, ISS

positive regulation of feeding behavior (biological process, GO:2000253)
- CBG09753: involved in, ISS

positive regulation of meiotic cell cycle (biological process, GO:0051446)
- cdk-1: involved in, ISS

positive regulation of mitochondrial calcium ion concentration (biological process, GO:0051561)
- micu-1 (Calcium uptake protein 1 homolog, mitochondrial): involved in, ISS

positive regulation of motor neuron migration (biological process, GO:1905485)
- egl-20: involved in, IGI with UniProtKB:P34888 PMID:16516839; involved in, IGI with UniProtKB:Q27886 PMID:16516839; involved in, IGI with UniProtKB:Q10459 PMID:16516839

positive regulation of transcription by RNA polymerase II (biological process, GO:0045944)
- aha-1: involved in, ISS

positive regulation of triglyceride biosynthetic process (biological process, GO:0010867)
- cnep-1: involved in, ISS

post-embryonic body morphogenesis (biological process, GO:0040032)
- unc-98: involved in, ISS

primary miRNA processing (biological process, GO:0031053)
- CBG12064 (Serrate RNA effector molecule homolog): involved in, ISS
- drsh-1: involved in, ISS

programmed cell death (biological process, GO:0012501)
- ced-1: involved in, ISS
- vha-10 (Probable V-type proton ATPase subunit G): involved in, ISS
- ced-8: involved in, ISS

protein deubiquitination (biological process, GO:0016579)
- math-33: involved in, ISS

protein import into mitochondrial matrix (biological process, GO:0030150)
- tomm-40 (Mitochondrial import receptor subunit TOM40 homolog): involved in, ISS

protein lipidation (biological process, GO:0006497)
- mom-1: involved in, ISS

protein palmitoleylation (biological process, GO:0045234)
- mom-1: involved in, ISS

protein phosphorylation (biological process, GO:0006468)
- cdk-8: involved in, ISS
- spk-1: involved in, ISS

protein polyglutamylation (biological process, GO:0018095)
- dyf-1: involved in, ISS

proteolysis (biological process, GO:0006508)
- gcp-2.1: involved in, ISS

rDNA heterochromatin formation (biological process, GO:0000183)
- rrp-8 (Ribosomal RNA-processing protein 8): involved in, ISS

rRNA processing (biological process, GO:0006364)
- nol-9: involved in, ISS

rRNA pseudouridine synthesis (biological process, GO:0031118)
- CBG18231 (Putative H/ACA ribonucleoprotein complex subunit 2-like protein): involved in, ISS

regulation of DNA-templated transcription (biological process, GO:0006355)
- cep-1: involved in, ISS

regulation of brood size (biological process, GO:0060378)
- sod-1: involved in, ISS

regulation of cell cycle (biological process, GO:0051726)
- dct-1: involved in, ISS

regulation of cell cycle switching, mitotic to meiotic cell cycle (biological process, GO:0110044)
- rpb-6 (Probable DNA-directed RNA polymerases I, II, and III subunit RPABC2): involved in, ISS

regulation of cilium beat frequency involved in ciliary motility (biological process, GO:0060296)
- CBG09753: involved in, ISS

regulation of double-strand break repair via homologous recombination (biological process, GO:0010569)
- rtel-1: involved in, ISS

regulation of embryonic development (biological process, GO:0045995)
- wrm-1: involved in, ISS

regulation of endocytosis (biological process, GO:0030100)
- cup-4 (Acetylcholine receptor-like protein cup-4): involved in, ISS

regulation of mitotic cell cycle, embryonic (biological process, GO:0009794)
- cks-1: involved in, ISS

regulation of mitotic nuclear division (biological process, GO:0007088)
- cye-1: involved in, ISS

regulation of multicellular organism growth (biological process, GO:0040014)
- unc-64: involved in, ISS

regulation of protein localization (biological process, GO:0032880)
- lnp-1: involved in, ISS

regulation of protein transport (biological process, GO:0051223)
- rme-6: involved in, ISS

regulation of transcription by RNA polymerase II (biological process, GO:0006357)
- elpc-3: involved in, ISS
- elpc-4 (Elongator complex protein 4): involved in, ISS

regulation of translational initiation (biological process, GO:0006446)
- eif-3.B: involved in, ISS

regulatory ncRNA-mediated post-transcriptional gene silencing (biological process, GO:0035194)
- wht-1 (Protein CBR-WHT-1): involved in, ISS

response to hypoxia (biological process, GO:0001666)
- cep-1: involved in, ISS

response to osmotic stress (biological process, GO:0006970)
- osm-8: involved in, ISS

response to oxidative stress (biological process, GO:0006979)
- cep-1: involved in, ISS

response to xenobiotic stimulus (biological process, GO:0009410)
- aha-1: involved in, ISS

ribosomal large subunit assembly (biological process, GO:0000027)
- rrbs-1 (Ribosome biogenesis regulatory protein homolog): involved in, ISS

ribosomal small subunit biogenesis (biological process, GO:0042274)
- pno-1 (RNA-binding protein pno-1): involved in, ISS

serotonin receptor signaling pathway (biological process, GO:0007210)
- unc-36: involved in, ISS

sexual reproduction (biological process, GO:0019953)
- drsh-1: involved in, ISS

signal transduction (biological process, GO:0007165)
- ced-2: involved in, ISS

single fertilization (biological process, GO:0007338)
- egg-1 (LDL receptor repeat-containing protein egg-1): involved in, IMP PMID:16360684

spicule insertion (biological process, GO:0034609)
- lev-11: involved in, ISS

superoxide metabolic process (biological process, GO:0006801)
- sod-1: involved in, ISS

synapse assembly (biological process, GO:0007416)
- lnp-1: involved in, ISS

tRNA thio-modification (biological process, GO:0034227)
- tut-2 (Cytoplasmic tRNA 2-thiolation protein 2): involved in, ISS
- tut-1: involved in, ISS

tRNA wobble uridine modification (biological process, GO:0002098)
- tut-2: involved in, ISS
- tut-1: involved in, ISS

termination of RNA polymerase II transcription (biological process, GO:0006369)
- xrn-2: involved in, ISS

thermotaxis (biological process, GO:0043052)
- ttx-7: involved in, ISS

translation (biological process, GO:0006412)
- mrpl-51: involved in, ISS

vacuolar protein processing (biological process, GO:0006624)
- vps-41: involved in, ISS

vacuolar transport (biological process, GO:0007034)
- vps-41: involved in, ISS

A band (cellular component, GO:0031672)
- CBG23416: located in, ISS

DNA replication factor A complex (cellular component, GO:0005662)
- rpa-1: part of, ISS

Golgi apparatus (cellular component, GO:0005794)
- swt-1: located in, ISS

Golgi membrane (cellular component, GO:0000139)
- arf-1.2: located in, ISS
- mig-23 (Nucleoside-diphosphatase mig-23): located in, ISS
- gly-10 (Putative polypeptide N-acetylgalactosaminyltransferase 10): located in, ISS
- pgap-2: located in, ISS
- memb-1 (Golgi SNAP receptor complex member 2 homolog memb-1): located in, ISS

M band (cellular component, GO:0031430)
- unc-98: located in, ISS

MCM complex (cellular component, GO:0042555)
- mcm-6: part of, ISS

Nem1-Spo7 phosphatase complex (cellular component, GO:0071595)
- cnep-1: part of, ISS

PeBoW complex (cellular component, GO:0070545)
- wdr-12: part of, ISS

SMC loading complex (cellular component, GO:0032116)
- mau-2: part of, ISS
- pqn-85: part of, ISS

acetylcholine-gated channel complex (cellular component, GO:0005892)
- eat-2: part of, ISS

adherens junction (cellular component, GO:0005912)
- apr-1: located in, ISS

anchoring junction (cellular component, GO:0070161)
- bar-1: located in, ISS

apical plasma membrane (cellular component, GO:0016324)
- sgk-1: located in, ISS

axonemal microtubule (cellular component, GO:0005879)
- dyf-1: located in, ISS
- CBG09753: located in, ISS

cell cortex (cellular component, GO:0005938)
- apr-1: located in, ISS

cell junction (cellular component, GO:0030054)
- bar-1: located in, ISS

cell surface (cellular component, GO:0009986)
- ced-1: located in, ISS

cellular_component (cellular component, GO:0005575)
- lin-14: is active in, ND
- bca-1: is active in, ND
- eif-3.G.1: is active in, ND
- glb-1: is active in, ND

centriole (cellular component, GO:0005814)
- CBG09753: located in, ISS

centrosome (cellular component, GO:0005813)
- evl-20.1: located in, ISS

chromatin (cellular component, GO:0000785)
- tipn-1: located in, ISS
- mau-2: located in, ISS

chromatin silencing complex (cellular component, GO:0005677)
- rrp-8: part of, ISS

chromosome (cellular component, GO:0005694)
- uvs-1 (UV-stimulated scaffold protein A homolog): located in, ISS
- set-4: located in, ISS
- ama-1 (DNA-directed RNA polymerase II subunit RPB1): located in, ISS
- CBG10032 (Histone H3-like centromeric protein cpar-1): located in, ISS

ciliary basal body (cellular component, GO:0036064)
- CBG09753: located in, ISS

cilium (cellular component, GO:0005929)
- dyf-1: located in, ISS
- CBG09753: located in, ISS

cortical actin cytoskeleton (cellular component, GO:0030864)
- pkc-3: located in, ISS

cytoplasm (cellular component, GO:0005737)
- sgk-1: located in, ISS
- vrk-1: located in, ISS
- atx-3: located in, ISS
- tipn-1: located in, ISS
- sod-1: located in, ISS
- cmk-1: located in, ISS
- gsp-2: located in, ISS
- bar-1: located in, ISS
- elpc-3: located in, ISS
- pop-1: located in, ISS
- ced-12: located in, ISS
- rps-21 (Small ribosomal subunit protein eS21): located in, ISS
- egl-4: located in, ISS
- apr-1: located in, ISS
- pes-1 (Forkhead box protein pes-1): located in, ISS
- pfd-6 (Probable prefoldin subunit 6): located in, ISS
- mask-1 (Ankyrin repeat and KH domain-containing protein CBG24701): located in, ISS
- wee-1.3: located in, ISS
- tmem-258 (Dolichyl-diphosphooligosaccharide--protein glycosyltransferase subunit TMEM258): located in, ISS
- odr-8 (Ufm1-specific protease): located in, ISS
- unc-98: located in, ISS
- dkf-1: located in, ISS
- png-1: located in, ISS
- lin-41: located in, ISS
- dkf-2: located in, ISS
- tub-1 (Tubby protein homolog 1): located in, ISS
- cct-8 (T-complex protein 1 subunit theta): located in, ISS
- secs-1: located in, ISS
- CBG14137 (Glyceraldehyde-3-phosphate dehydrogenase 2): located in, ISS
- pkc-3: located in, ISS
- ddo-2: located in, ISS
- pfd-1: located in, ISS
- lev-11: located in, ISS
- elpc-4: located in, ISS
- bre-3 (Beta-1,4-mannosyltransferase bre-3): located in, ISS
- cnep-1: located in, ISS
- sel-2 (Putative neurobeachin homolog): located in, ISS
- hum-6 (Unconventional myosin heavy chain 6): located in, ISS
- sel-10 (F-box/WD repeat-containing protein sel-10): located in, ISS
- pph-4.1: located in, ISS
- dss-1 (Probable 26S proteasome complex subunit dss-1): located in, ISS
- arl-6 (ADP-ribosylation factor-like protein 6): located in, ISS
- unc-43: located in, ISS
- evl-20.1: located in, ISS
- tra-1: located in, ISS; located in, ISS PMID:11703944
- rpl-11.2 (Large ribosomal subunit protein uL5B): located in, ISS
- lin-25: located in, ISS
- wrm-1: located in, ISS
- kin-29: located in, ISS
- rpl-11.1 (Large ribosomal subunit protein uL5A): located in, ISS
- spas-1 (Probable spastin homolog spas-1): located in, ISS
- lin-28: located in, ISS
- vha-11: located in, ISS
- rpl-5 (Large ribosomal subunit protein uL18): located in, ISS

cytoplasmic vesicle membrane (cellular component, GO:0030659)
- cup-4: located in, ISS

cytosol (cellular component, GO:0005829)
- tut-2: located in, ISS
- CBG26118: located in, ISS
- moc-3: located in, ISS
- rme-6: located in, ISS
- CBG25264: located in, ISS
- tut-1: located in, ISS
- ced-4: located in, ISS
- nubp-1: located in, ISS

early endosome (cellular component, GO:0005769)
- vps-41: located in, ISS

endomembrane system (cellular component, GO:0012505)
- ced-9 (Apoptosis regulator ced-9): located in, ISS

endoplasmic reticulum (cellular component, GO:0005783)
- trpp-3 (Trafficking protein particle complex subunit 3 homolog): located in, ISS
- mom-1: located in, ISS

endoplasmic reticulum membrane (cellular component, GO:0005789)
- fic-1: located in, ISS
- CBG09584: located in, ISS
- spcs-2 (Signal peptidase complex subunit 2): located in, ISS
- dpm-3 (Probable dolichol-phosphate mannosyltransferase subunit 3): located in, ISS
- odr-8: located in, ISS
- npp-20: located in, ISS
- spcs-1 (Signal peptidase complex subunit 1): located in, ISS
- cnep-1: located in, ISS
- spcs-3 (Signal peptidase complex subunit 3): located in, ISS
- pgap-2: located in, ISS
- memb-1: located in, ISS
- CBG19742 (Protein jagunal homolog): located in, ISS
- sel-11 (E3 ubiquitin-protein ligase hrd-1): located in, ISS

endosome (cellular component, GO:0005768)
- vps-28 (Vacuolar protein sorting-associated protein 28 homolog): located in, ISS

endosome membrane (cellular component, GO:0010008)
- vps-41: located in, ISS

eukaryotic translation initiation factor 3 complex (cellular component, GO:0005852)
- eif-3.B: part of, ISS

extracellular region (cellular component, GO:0005576)
- osm-8: located in, ISS
- flp-24 (FMRFamide-like neuropeptides 24): located in, ISS
- flp-16: located in, ISS

gap junction (cellular component, GO:0005921)
- inx-19: located in, ISS

kinetochore (cellular component, GO:0000776)
- knl-1: located in, ISS

late endosome (cellular component, GO:0005770)
- vps-41: located in, ISS

late endosome membrane (cellular component, GO:0031902)
- vps-16 (Vacuolar protein sorting-associated protein 16 homolog): located in, ISS

lysosomal membrane (cellular component, GO:0005765)
- ctns-1: located in, ISS
- vps-16: located in, ISS
- npp-20: located in, ISS
- npp-18 (Nucleoporin SEH1): located in, ISS

lysosome (cellular component, GO:0005764)
- ctns-1: located in, ISS
- hex-1: located in, ISS
- vps-41: located in, ISS

meiotic spindle (cellular component, GO:0072687)
- ska-1: located in, ISS

membrane (cellular component, GO:0016020)
- bar-1: located in, ISS
- tra-2: located in, IDA PMID:10783162
- tmem-258: located in, ISS
- dkf-1: located in, ISS
- lnp-1: located in, ISS
- dkf-2: located in, ISS
- sel-2: located in, ISS
- zipt-7.1 (Zinc transporter zipt-7.1): located in, ISS
- pat-2 (Integrin alpha pat-2): located in, ISS
- vha-11: located in, ISS

microtubule cytoskeleton (cellular component, GO:0015630)
- spas-1: colocalizes with, ISS

mitochondrial inner membrane (cellular component, GO:0005743)
- sdhb-1: located in, ISS
- CBG28141: located in, ISS
- ddp-1 (Mitochondrial import inner membrane translocase subunit Tim8): located in, ISS
- mev-1: located in, ISS
- sdhd-1: located in, ISS
- CBG04116: located in, ISS
- ctb-1 (Cytochrome b): located in, ISS
- cox-2: located in, ISS
- mfn-1 (Mitoferrin): located in, ISS
- micu-1: located in, ISS
- CBG23705 (COA8 family protein CBG23705, mitochondrial): located in, ISS

mitochondrial intermembrane space (cellular component, GO:0005758)
- micu-1: located in, ISS

mitochondrial large ribosomal subunit (cellular component, GO:0005762)
- mrpl-23 (Large ribosomal subunit protein uL23m): part of, ISS
- mrpl-51: part of, ISS

mitochondrial matrix (cellular component, GO:0005759)
- clpp-1 (ATP-dependent Clp protease proteolytic subunit 1, mitochondrial): located in, ISS
- flad-1: located in, ISS
- CBG00953 (Probable medium-chain specific acyl-CoA dehydrogenase 2, mitochondrial): located in, ISS
- acdh-10 (Probable medium-chain specific acyl-CoA dehydrogenase 1, mitochondrial): located in, ISS
- cts-1: located in, ISS
- tsfm-1 (Elongation factor Ts, mitochondrial): located in, ISS
- CBG06022: located in, ISS
- pcca-1: located in, ISS

mitochondrial membrane (cellular component, GO:0031966)
- ced-9: located in, ISS
- ogdh-1: located in, ISS
- CBG11706 (ATP synthase lipid-binding protein, mitochondrial): located in, ISS
- dct-1: located in, ISS

mitochondrial outer membrane (cellular component, GO:0005741)
- miro-1: located in, ISS
- tomm-40: located in, ISS
- mtx-1 (Metaxin-1 homolog): located in, ISS
- pgam-5: located in, ISS
- kmo-1: located in, ISS

mitochondrial small ribosomal subunit (cellular component, GO:0005763)
- mrps-7: part of, ISS
- mrps-5 (Small ribosomal subunit protein uS5m): part of, ISS
- mrps-24: part of, ISS

mitochondrion (cellular component, GO:0005739)
- mrps-5: located in, ISS
- nduf-7: located in, ISS
- hphd-1: located in, ISS
- mrps-24: located in, ISS
- ced-4: located in, ISS
- mrpl-23: located in, ISS
- mrpl-51: located in, ISS

molybdopterin synthase complex (cellular component, GO:1990140)
- CBG26118: part of, ISS

nuclear envelope (cellular component, GO:0005635)
- cnep-1: located in, ISS

nuclear membrane (cellular component, GO:0031965)
- fic-1: located in, ISS
- cnep-1: located in, ISS

nuclear pore (cellular component, GO:0005643)
- npp-20: part of, ISS

nucleolus (cellular component, GO:0005730)
- CBG04291 (Pre-rRNA-processing protein TSR1 homolog): located in, ISS
- rrp-8: located in, ISS
- pno-1: located in, ISS
- xrn-2: located in, ISS

nucleoplasm (cellular component, GO:0005654)
- CBG12064: located in, ISS
- mau-2: located in, ISS

nucleus (cellular component, GO:0005634)
- pal-1 (Homeobox protein pal-1): located in, ISS
- sgk-1: located in, ISS
- fan-1: located in, ISS
- jmjc-1: located in, ISS
- vrk-1: located in, ISS
- atx-3: located in, ISS
- tipn-1: located in, ISS
- trr-1 (Transcription-associated protein 1): located in, ISS
- cmk-1: located in, ISS
- gsp-2: located in, ISS
- CBG12234: located in, ISS
- set-4: located in, ISS
- cdk-1: located in, ISS
- bar-1: located in, ISS
- osm-8: located in, ISS
- math-33: located in, ISS
- dbr-1: located in, ISS
- rpa-1: located in, ISS
- pop-1: located in, ISS
- mbl-1 (Muscleblind-like protein): located in, ISS
- egl-4: located in, ISS
- CBG18823 (5'-tyrosyl-DNA phosphodiesterase): located in, ISS
- mep-1: located in, ISS
- CBG20907: located in, ISS
- apr-1: located in, ISS
- cep-1: located in, ISS
- pry-1 (Axin-like protein pry-1): located in, ISS
- lin-14: located in, ISS
- rpb-6: located in, ISS
- mau-2: located in, ISS
- unc-98: located in, ISS
- syf-2 (Pre-mRNA-splicing factor syf-2): located in, ISS
- cpsf-1 (Probable cleavage and polyadenylation specificity factor subunit 1): located in, ISS
- cdk-8: located in, ISS
- aha-1: located in, ISS
- flad-1: located in, ISS
- snr-6 (Probable small nuclear ribonucleoprotein E): located in, ISS
- mbk-1: located in, ISS
- rpb-10 (DNA-directed RNA polymerases I, II, and III subunit RPABC5): located in, ISS
- vab-15: located in, ISS
- peb-1 (FLYWCH-type zinc finger-containing protein peb-1): located in, IDA PMID:15165844
- mett-10: located in, ISS
- xrn-2: located in, ISS
- fkh-2 (Forkhead box protein fkh-2): located in, ISS
- drsh-1: located in, ISS
- elpc-4: located in, ISS
- CBG24191: located in, ISS
- ama-1: located in, ISS
- sel-2: located in, ISS
- psr-1: located in, ISS
- rpb-8 (Probable DNA-directed RNA polymerases I, II, and III subunit RPABC3): located in, ISS
- let-858 (Pre-mRNA-splicing factor CWC22 homolog): located in, ISS
- rtel-1: located in, ISS
- dss-1: located in, ISS
- CBG09753: located in, ISS
- sax-1: located in, ISS
- CBG20906: located in, ISS
- CBG10032: located in, ISS
- rfp-1: located in, ISS
- ced-4: located in, ISS
- sir-2.1 (NAD-dependent protein deacetylase sir-2.1): located in, ISS
- set-23 (Probable histone-lysine N-methyltransferase set-23): located in, ISS
- tra-1: located in, ISS; located in, ISS PMID:11703944
- rpl-11.2: located in, ISS
- lin-25: located in, ISS
- lit-1: located in, ISS
- wrm-1: located in, ISS
- baf-1 (Barrier-to-autointegration factor 1): located in, ISS
- cye-1: located in, ISS
- kin-29: located in, ISS
- rpl-11.1: located in, ISS
- lin-53: located in, ISS
- rpb-5 (DNA-directed RNA polymerases I, II, and III subunit RPABC1): located in, ISS
- rpl-5: located in, ISS

perikaryon (cellular component, GO:0043204)
- ced-9: located in, ISS
- unc-64: located in, ISS
- unc-43: located in, ISS

perinuclear region of cytoplasm (cellular component, GO:0048471)
- spas-1: located in, ISS

peroxisomal matrix (cellular component, GO:0005782)
- daao-1: located in, ISS
- ddo-2: located in, ISS

plasma membrane (cellular component, GO:0005886)
- CBG02934 (G protein-coupled receptor-associated protein LMBRD2): located in, ISS
- mec-10 (Degenerin mec-10): located in, ISS
- eat-2: located in, ISS
- ced-1: located in, ISS
- pry-1: located in, ISS
- swt-1: located in, ISS
- snb-1 (Synaptobrevin-1): located in, ISS
- pkc-3: located in, ISS
- unc-64: located in, ISS
- egg-1: located in, ISS
- nra-1 (Nicotinic receptor-associated protein 1): located in, ISS
- ced-8: located in, ISS
- evl-20.1: located in, ISS
- lgc-4 (Ligand-gated ion channel 4): located in, ISS
- inx-19: located in, ISS
- acr-16 (Acetylcholine receptor subunit alpha-type acr-16): located in, ISS

postsynaptic membrane (cellular component, GO:0045211)
- lgc-4: located in, ISS
- acr-16: located in, ISS

rDNA heterochromatin (cellular component, GO:0033553)
- rrp-8: located in, ISS

respiratory chain complex II (succinate dehydrogenase) (cellular component, GO:0045273)
- sdhb-1: part of, ISS
- mev-1: part of, ISS
- sdhd-1: part of, ISS

rough endoplasmic reticulum (cellular component, GO:0005791)
- rps-21: located in, ISS

small-subunit processome (cellular component, GO:0032040)
- pno-1: part of, ISS

sno(s)RNA-containing ribonucleoprotein complex (cellular component, GO:0005732)
- CBG18231: part of, ISS

synapse (cellular component, GO:0045202)
- ced-9: located in, ISS
- syd-1: located in, ISS
- dlk-1: located in, ISS

transcription elongation factor complex (cellular component, GO:0008023)
- elpc-4: part of, ISS

transcription repressor complex (cellular component, GO:0017053)
- lin-53: part of, ISS

voltage-gated calcium channel complex (cellular component, GO:0005891)
- unc-36: part of, ISS
